# branched-chain-amino-acid:2-oxoglutarate transaminase activity

Organism: Saccharomyces cerevisiae S288C
Source: Gene Ontology annotations
Aspect: molecular function
Evidence codes: IDA direct assay; IEA electronic annotation

Catalysis of the reaction: a branched-chain amino acid (L-leucine, L-isoleucine and L-valine) + 2-oxoglutarate = L-glutamate + a 2-oxocarboxylate derived from the branched-chain amino acid.

Genes annotated directly (2):
- BAT1 (branched-chain-amino-acid transaminase BAT1): enables, IDA PMID:8798704; IEA
- BAT2 (branched-chain-amino-acid transaminase BAT2): enables, IDA PMID:8798704; IEA

Further genes annotated to more specific terms (2):
ARO8, ARO9

Identifier: GO:0004084
Synonyms: branched-chain amino acid aminotransferase activity; branched-chain-amino-acid transaminase activity
Parent terms: is a amino acid transaminase activity
Child terms with annotated genes: L-leucine:2-oxoglutarate transaminase activity (2); L-valine:2-oxoglutarate transaminase activity (2); L-isoleucine:2-oxoglutarate transaminase activity (4)
